activation of innate immune response
Canis lupus familiaris, Gene Ontology annotations

Any process that initiates an innate immune response. Innate immune responses are defense responses mediated by germline encoded components that directly recognize components of potential pathogens. Examples of this process include activation of the hypersensitive response of Arabidopsis thaliana and activation of any NOD or TLR signaling pathway in vertebrate species.

Identifier: GO:0002218
Parent terms: is a activation of immune response; is a positive regulation of innate immune response
Child terms with annotated genes: innate immune response-activating signaling pathway (73)
Aspect: biological process
Evidence codes: IBA biological aspect of ancestor; IEA electronic annotation

Genes annotated directly (7):
- CARD8 (caspase recruitment domain family member 8): involved in, IBA
- CGAS (cyclic GMP-AMP synthase): involved in, IBA; IEA
- IKBKE (inhibitor of nuclear factor kappa B kinase subunit epsilon): involved in, IBA
- MNDA (myeloid cell nuclear differentiation antigen): involved in, IEA; IBA
- NLRP1 (NLR family pyrin domain containing 1): involved in, IBA
- PYCARD (PYD and CARD domain containing): involved in, IBA; IEA
- ZCCHC3 (zinc finger CCHC-type containing 3): involved in, IEA; IBA

Genes annotated directly: involved in, IEA (14):
- HMGB1 (high mobility group box 1)
- HSP90AA1 (heat shock protein 90 alpha family class A member 1)
- MAVS (mitochondrial antiviral signaling protein)
- NLRP10 (NLR family pyrin domain containing 10)
- PSPC1 (paraspeckle component 1)
- RBM14 (RNA binding motif protein 14)
- SIN3A (SIN3 transcription regulator family member A)
- TBK1 (TANK binding kinase 1)
- TLR7 (toll like receptor 7)
- TLR9 (toll like receptor 9)
- TOMM70 (translocase of outer mitochondrial membrane 70)
- XRCC5 (X-ray repair cross complementing 5)
- XRCC6 (X-ray repair cross complementing 6)
- ZNFX1 (zinc finger NFX1-type containing 1)

Further genes annotated to more specific terms (65):
IPO5 TRIL RNF144A FFAR2 TLR4 PLCG2 CLPB IRAK2 LY96 NOD1 IRAK1 NFKBIA TLR1 LBP CD14 IRF3 TRAF3IP3 TRIM25 DHX58 S100A14 ALPK1 RIPK2 IFIH1 TLR8 TIFAB
TIRAP PRKCE LRTM1 TICAM1 MAPKAPK3 MYD88 TNIP2 TICAM2 SYK HAVCR2 ECSIT TLR2 TIFA OAS1 UNC93B1 BCL10 NR1H4 RELA LRRC19 CHUK MAPKAPK2 INAVA RNF135 A0A8I3PXC6 LOC119866326
PHB1 NLRP6 LACC1 KLRD1 RPS6KA3 TLR5 A0A8I3PNS2 TLR3 OAS3 RAB11FIP2 NFKBIZ AP3B1 LOC100683252 NOD2 PIK3AP1
